Compound: NB-598
Species: Homo sapiens
Database: DSigDB
Evidence: Therapeutic Target Database

Inhibitor (5):
CTSG, ELANE, F2, KLK2, SQLE

Multitarget (4):
- CTSG (cathepsin G)
- ELANE (elastase, neutrophil expressed)
- F2 (coagulation factor II, thrombin)
- KLK2 (kallikrein related peptidase 2)

Drug s (4):
- KLK2 (kallikrein related peptidase 2)
- ELANE (elastase, neutrophil expressed)
- F2 (coagulation factor II, thrombin)
- CTSG (cathepsin G)
